# ZNF587B (zinc finger protein 587B)

Organism: Homo sapiens
Source: ChEA3 tissue library, skin
Content: genes co-expressed with the factor in samples of this tissue

Co-expressed genes (300):
ZNF493, RBM28, ZNF121, ZMYM2, ZNF587, ZNF8, BPTF, AC003989.4, CFAP251, POU2F1, NF1P10, LIG3, JMJD1C, ZNF814, MAPKAPK5, ISX, MED28, ZBTB37, STAG3, RBM15, AP000925.2, MDN1, RP11-124L9.2, FEM1A, ZNF460,
RP5-916O11.3, DMTF1, ZNF551, UBR5, ZNF562, SCAF8, ZNF141, ZNF207, ZNF462, KMT2C, RP11-252A24.2, THADA, ARHGEF9, MPHOSPH9, NAIP, HELB, PHIP, BIRC6, ZNF788P, PCDHA10, LRAT, CPSF6, SMG1, TIGD1, BRWD1,
GON4L, ZNF714, OR8B1P, RBM12B, N4BP2, OR8B12, MYSM1, ADGRV1, SMG1P7, AC092881.1, SMG1P1, KNOP1, ARHGAP28, MDM4, DPY19L3, ELOA3BP, PTCD3, ZNF43, ATP6V0A2, PAXIP1, BMS1P2, DCAF16, SUCLG2P4, POLA1, FAR2P2,
PRP4K, NTSR2, SPDYE16, FUBP1, NUP155, CHD7, SECISBP2, CHD6, LRP8, ZC3H14, MGA, MPV17L, COA1, RP11-848G14.5, KNTC1, MTATP8P2, ZNF776, UNC80, PIK3C3, CEP192, SMAD2, SMARCE1P1, ZNF107, ZNF417, DIDO1,
PARGP1, ZNF101, RP11-433A19.2, RP11-314A15.2, TAS2R30, TMEM25, BOD1L1, STAG3L5P, AFG2A, RP4-809F18.1, CHD1, ATR, RPL13P4, SPATA31G1, CCDC125, NKTR, SHROOM4, CTD-2554C21.2, AGO1, ZNF557, ALOX12P2, ZNF638, EDRF1, EPC1, DPPA4,
AC008072.1, ANKRD36, NF1, ZNF670-ZNF695, AP000769.1, SLC2A5, KRT17P8, MEGF11, POLR2J2, AGO3, ZBTB5, OR7E156P, RYR2, CHRNB2, KMT2A, TUT4, ZNF594, C12orf76, ADAMTS20, ERVW-1, LRP6, RP11-1264N5.1, WBP1, ZNF254, ZNG1A,
ZNF506, AC124312.1, ALK, HELZ, METTL21AP1, RSRC2, STRBP, ZNF519, KCNB1, RBM39, GADL1, NSUN5P1, SMG1P5, CRYBA1, APOL4, LRCH3, MBD5, MRE11, POMK, PCDHA8, MTND6P6, GRAMD1B, YWHAZP4, MED15P6, ZDBF2,
TTL, BEND7P1, REPS1, BAZ2B, SLC4A1, AKAP9, USP24P1, SMG1P3, CECR7, DDX39B, RP11-763B22.11, ASH1L, ZNF780A, ZNF589, ZNF280D, KDM4C, CTD-2134P3.2, ENOSF1, GOLGA2P5, FAR2P1, FRYL, IBA57, RIF1, VDAC1P8, ACP6,
DCP2, ZNF789, MTAP, TMEM161B, UGGT2, RPS26P11, NSD1, HERC2P9, ATF7IP, RP11-1023L17.1, AC073264.6, AC012512.1, KCNV2, PLET1, ZNF850, ACOT11, PHF14, NDUFV3, MOSMO, RP11-365D9.1, NBEA, MON2, WASH5P, SCAND2P, NOTCH2NLA,
USP34, TFAP2B, VPS13A, SLC25A24P1, DDX17, PARP8, ZNF445, ZNF75BP, CTB-23I7.2, TNRC6A, PCSK1, DNAH14, UBN2, LRBA, KRT18P15, BTAF1, ARID1B, RNF168, RP11-313J2.1, ZNF780B, OPRD1, ZNF621, HNRNPA3P12, RPL32P3, INPP5F,
CRLF3, ZNG1C, NFE2L3, HSD3BP4, MED12L, POLR1HASP, POGZ, NPIPB4, CA15P2, OPHN1, CMSS1, PHF3, SRGAP2, DOCK4, PRKX, ELMO1, TEX9, INTS6, SUPT20H, IRGQ, ACVR2B, SSTR2, ZNF431, BNIP3P24, SCART1,
GPATCH2L, GOLGA2P11, NOPCHAP1, POLR2J3, HEATR1, DUXAP9, FAM241A, AP000347.2, PCDHB12, CPNE6, PCDHA4, MYO1A, STAG3L3, SNX18P3, SFT2D2, ZNF724, TGS1, CALN1, WDR27, PLEKHH1, KDM5B, AC005539.2, OR5AW1P, SPICE1, RP11-299H22.3
